Organism: Homo sapiens
Source: miEAA, miRTarBase mature

microRNAs (1):
- hsa-miR-23b-5p

microRNA set: PRODH
